# JAGN1

Organism: Homo sapiens
Source: miEAA, miRTarBase mature

microRNAs (13):
hsa-miR-1236-3p, hsa-miR-1266-3p, hsa-miR-29c-5p, hsa-miR-34b-3p, hsa-miR-3667-3p, hsa-miR-3928-5p, hsa-miR-6515-3p, hsa-miR-6734-3p, hsa-miR-6806-3p, hsa-miR-6809-5p, hsa-miR-6866-5p, hsa-miR-6868-3p, hsa-miR-7152-5p
